GATAD2A (GATA zinc finger domain containing 2A)
Homo sapiens, ChEA3 tissue library, muscle

Content: genes co-expressed with the factor in samples of this tissue

Co-expressed genes (300):
TCF3, SH3GL1, PPRC1, GNB1, VAV2, ARHGAP39, PTBP1, NACC1, SMARCA4, CAD, AMPD2, ACTB, COLGALT1, KLF16, ARHGDIA, MYO9B, TRAF4, MEX3D, QSOX2, SLC25A22, LRRC59, FSCN1, WASF2, U2AF2, DBN1,
SND1, AKT1, FUBP3, SF3B2, PCNX3, RBM15B, BAIAP2, CSK, REEP4, YWHAQ, CMIP, XPO5, SEPTIN9, SPRED2, TTYH3, NUP188, RCC2, ODF2, LRRC8A, IMPDH1, PFN1, SAE1, RAB35, AP3D1, ANP32B,
XPO6, NLE1, HNRNPUL1, CEP170B, NSMF, MICALL1, VPS37B, PABPC1, RIC8A, GANAB, ANKS6, RAVER1, NCS1, CENPO, ERF, TUBB, PDCD11, KHSRP, FOXO3B, DNMT1, YKT6, ILF3, POLR2A, CDC42BPB, MSTO1,
TRIM44, ACTN4, ATXN7L3, IGF2BP2, TRAF3, TP53, LMNB2, PRELID1, PLOD3, PES1, SLC7A1, CCDC137, MTA2, PPP1R18, TLCD3A, CDR2L, CFL1, DNAJC5, MAGED1, ELAVL1, PRKCSH, NDOR1, SHC1, ENTR1, PIEZO1,
KPNB1, TMEM214, TRIM28, TRIM27, MFSD12, E2F3, CAPRIN1, PPIA, NT5DC2, SPINDOC, AP2M1, KHDRBS1, CLPTM1L, TTLL12, TNPO2, SYDE1, SMARCD1, LDLRAD3, ARF3, JAM3, GNB2, CD276, NCLN, SURF4, POFUT1,
TRAF7, CCAR2, DDX39A, SEC61A1, AP2A2, ASAP1, CYFIP1, VASP, ARFGAP1, ABL1, UCK2, CANT1, GMIP, CMTM3, KDELR1, ZBTB9, SCRN1, KIF7, CREB3L2, UBE2Z, FBXW9, FGD1, PXDN, BOK, UBE2S,
SEC16A, ACIN1, ACTG1, SH3PXD2B, ACOT7, PYCR1, PTPN9, CSNK2A2, MTHFD1L, LPCAT1, GPR3, YWHAB, ACLY, GNA12, ATP13A1, ZDHHC18, ZNF618, TUBA1C, TLNRD1, CTC-281F24.5, ADNP2, KCTD5, GNAI2, ZFP69B, KIRREL1,
SLC39A7, SRP72, SMPD4, ZC3H7B, SMARCB1, ZYX, SPATA2L, ARPC4, TBC1D16, RNF145, ALDH18A1, KDELR2, CLIC1, WDR46, FAM171A1, MED22, MARVELD1, FBXL19, WDR4, RRBP1, EFHD2, SF3B4, LIMK1, PLXNA1, NRAS,
SLC38A12, FASN, PRXL2B, BYSL, SIGMAR1, DHX15, NEK6, PLCG1, ARHGAP23, ERI1, FRMD8, C1orf159, CCND3, TOP1MT, PPM1F, CDC42EP1, DDX27, NOP2, RBM10, ARCN1, SLC52A2, DHX33, NCKAP5L, XXYLT1, ARHGEF2,
MSN, ZSWIM4, ARHGEF10, PDIA3, H2AX, SUPT5H, ARFIP2, RGS19, GLI2, RAB34, WDR1, DHX9, PSRC1, SNAPC4, DDX21, PNMA1, STK10, SEC24C, RHOC, CNN3, CAPZA1, CNIH2, LASP1, SKI, HM13,
SRSF6, NECTIN2, TOR1A, CORO1C, CNPY3, PIAS3, SLC25A6, HARS1, CCNE1, PSME3, EIF4A1, ATXN2L, AEN, ELF4, PLEKHG2, RPN2, NUP93, SLBP, SRGAP2, CDCA4, FJX1, CLTA, CKAP4, CAP1, PLCB3,
SAMD4B, SLC4A2, BAX, ZBED4, DDOST, TRIP13, LRRC42, SFPQ, GPR107, VARS1, DYNC2I2, MKI67, SEPTIN2, TEAD2, TTLL4, MARCKSL1, MAPRE1, LRRC41, LUZP1, RNF4, CHPF2, ATAD3B, SRC, TYMS, RAB5C
